Transcription factor: NFE2L2 (NFE2 like bZIP transcription factor 2)
Species: Homo sapiens
Database: ChEA3 tissue library, cervix
Content: genes co-expressed with the factor in samples of this tissue

Co-expressed genes (300):
CPQ, NAMPT, MAN1C1, ARLN, RORB, CMTM6, IFNAR1, FCGRT, GLIPR2, CD302, GBP2, GK, SATB1, ZEB2, FBXL5, WTAP, GNG10, AZI2, HNMT, EMILIN2, QPCT, SEC62, TBC1D15, ID2, RCBTB2,
SH3BGRL, YPEL5, PPIL4, SDCBP, VCAN, NRBF2, UBE2B, RBM7, STX12, TMOD2, HECA, ARL6IP5, ZFYVE16, TRIM22, SKP1, SIRPA, CWC22, LAMP2, HSD17B11, DNAJB9, ASAH1, STX7, PNPLA8, SHOC2, TMEM119,
DPH3, ZNF662, ENPP2, CXCL6, ECHDC1, OLFML2B, ATP6V0E1, EIF1B, GHR, PID1, BST1, AP1S2, UFM1, MYD88, PHAX, CYRIA, TAX1BP1, LAMTOR3, BHMT2, NSMAF, DECR1, ZNF334, OAT, S1PR3, TLR4,
CSGALNACT2, TANK, RAB8B, C18orf32, LEPROT, COQ10B, ARID5B, TMEM50A, RASSF2, STK17B, RNF130, COLEC12, CEP85L, EOGT, PLEK, AFF2, NMI, RSU1, TMSB4X, MAFB, GPR137B, DENND2A, LY96, PPP2R3C, C11orf58,
PARP11, ANXA5, CHURC1, NAMPTP1, PPIG, TMEM50B, DNAJB6, GLIPR1, IFNGR1, LIMS1, GMFG, SYT11, NUCB2, GADD45G, NBN, CIRSR, GNG2, AQP9, EVI2A, LITAF, FCHO2, CLEC7A, PIK3AP1, NPC2, IFT88,
BCL2A1, SYF2, CELF2, GCA, RNF13, BAZ2B, MYLIP, PTPRC, GLUL, FPR1, DNAJC18, LACC1, CEP19, H3-3B, TMBIM4, WASHC3, KMT2E, RIPOR2, DHRS7, CD200, G0S2, BNIP3L, ARHGDIB, RP11-570L14.1, SCP2,
ATP6V1B2, WBP4, ARL8B, ANKRD12, ELF1, DSE, LCP1, FBXO6, UBE2D1, UBE2W, PLXNC1, CD53, KLRB1, EREG, ATF2, STMP1, ACSL1, PHACTR1, SDHD, ADGRE3, ARHGAP15, TRIM13, CHST2, SMIM14, RGS2,
CARD16, CD48, TREM1, SLC40A1, ARID4B, IL1B, MAF, CMTM7, NCF2, TMEM71, ZNF708, SELENOK, S100A12, SINHCAFP3, SLC7A14, MAEA, CLEC4E, SCPEP1, IL1RN, BMPR1B, THEMIS2, SERPINA1, PTPRE, DOCK10, LPAR6,
SMAD9, PCDHGA10, SMIM3, ITGAX, VPS29, SELL, FCAR, MOB1B, SAT1, IPCEF1, NPL, C9orf72, PECAM1, ALOX5AP, ARL14EP, JAKMIP2, PIK3R1, CCDC82, TNFAIP6, CLEC4A, KCNJ2, ARHGEF6, RUBCNL, MRPL33, RBPJ,
EDNRB, RNASE6, LCP2, EVI2B, SLC2A10, ABRACL, GLRX, TBK1, CTSS, GSPT2, FCGR3A, RP3-403A15.5, MNDA, IRAK4, MEFV, AL592183.1, TYROBP, TMEM35B, TAGAP, CADM1, CMTM3, CXCL14, RAP1B, RGL1, LGALS8,
FYB1, AIF1, NRG1, CD28, CYTIP, SNAP23, OSM, N4BP2L1, S100A8, MANSC1, LILRB2, TPMT, XRN2, PDPN, UEVLD, CREM, STXBP3, LRRN4CL, FPR3, TLR2, SERINC1, RASSF3, JAML, PNRC1, DNMT3A,
ATG3, ULK2, PILRA, HMGCL, CPPED1, PLCL1, LYZ, BCL2L15, IGSF6, SGK3, FPR2, PRKAR2B, MPHOSPH8, SRGN, SAMSN1, MAFF, ANPEP, PLAUR, ZNF69, Z97634.3, LPCAT2, BCAT1, LGALS3, GPR65, DNAJC15
